Organism: Homo sapiens
Source: Gene Ontology annotations
Aspect: biological process
Evidence codes: IEA electronic annotation

Genes annotated directly: involved in, IEA (12):
- BNIP3 (BCL2 interacting protein 3)
- CAT (catalase)
- COL1A1 (collagen type I alpha 1 chain)
- CYP1A1 (cytochrome P450 family 1 subfamily A member 1)
- EPO (erythropoietin)
- KCNA5 (potassium voltage-gated channel subfamily A member 5)
- MMP2 (matrix metallopeptidase 2)
- MT-ATP6 (mitochondrially encoded ATP synthase 6)
- NAPA (NSF attachment protein alpha)
- POLB (DNA polymerase beta)
- SLC7A5 (solute carrier family 7 member 5)
- TXNRD2 (thioredoxin reductase 2)

Further genes annotated to more specific terms (4):
- FOXO1 (forkhead box O1)
- CAV1 (caveolin 1)
- FAS (Fas cell surface death receptor)
- ATG7 (autophagy related 7)

GO term: response to hyperoxia
Any process that results in a change in state or activity of a cell or an organism (in terms of movement, secretion, enzyme production, gene expression, etc.) as a result of a stimulus indicating increased oxygen tension.
Identifier: GO:0055093
Synonyms: response to hyperoxic stress; response to increased oxygen tension
Parent terms: is a response to stress; is a response to increased oxygen levels
Child terms with annotated genes: cellular response to hyperoxia (4)
